Organism: Dictyostelium discoideum
Source: Gene Ontology annotations
Aspect: biological process
Evidence codes: HEP high-throughput expression pattern; IBA biological aspect of ancestor; IDA direct assay; IEA electronic annotation; IEP expression pattern; IGI genetic interaction; IMP mutant phenotype; ISS sequence or structural similarity; TAS traceable author statement

Genes annotated directly (96):
- alyA (hypothetical protein): acts upstream of or within, IMP PMID:15640146
- arcC (actin related protein 2/3 complex, 21 kDa subunit): acts upstream of or within, IEP PMID:21190565
- act25 (hypothetical protein): involved in, ISS; IEA
- arcD (actin related protein 2/3 complex, 20 kDa subunit): acts upstream of or within, IEP PMID:21190565
- arcE (actin related protein 2/3 complex, 16 kDa subunit): acts upstream of or within, IEP PMID:21190565
- myoC (class I myosin): acts upstream of or within, IMP PMID:8609164 | involved in, IEA
- myoI (class VII unconventional myosin): acts upstream of or within, IMP PMID:10574761; IMP PMID:15194808
- gpaB (G-protein subunit alpha 2): acts upstream of or within, IMP PMID:9647646
- arpC (actin related protein 3): acts upstream of or within, IEP PMID:21190565 | involved in, IEA
- cdk5 (CDK family protein kinase): acts upstream of or within, IMP PMID:12074548
- phg2 (ARK family protein kinase): acts upstream of or within, IMP PMID:15194808
- act15 (hypothetical protein): involved in, IEP PMID:21190565; IEA
- arpB (actin related protein 2): acts upstream of or within, IEP PMID:21190565 | involved in, IEA
- act17 (hypothetical protein): involved in, ISS; IEA
- sadA (substrate adhesion molecule): acts upstream of or within, IMP PMID:12499361; IMP PMID:22219373
- tirA (Toll-Interleukin receptor domain-containing protein): acts upstream of or within, IMP PMID:21527280
- corA (WD-40 repeat-containing protein): involved in, IEP PMID:21190565; IMP PMID:8521515
- trrA (thioredoxin reductase): acts upstream of or within, IMP PMID:16899077
- sibA (integrin beta A-like protein): acts upstream of or within, IMP PMID:16699495; IMP PMID:18676957
- act14 (hypothetical protein): involved in, IEP PMID:21190565; IEA
- lis1 (WD40 repeat-containing protein): acts upstream of or within, IMP PMID:32524725 | involved in, IEA
- rab2A (Rab GTPase): acts upstream of or within, IMP PMID:25157910
- nhe1 (Na-H exchanger): acts upstream of or within, IMP PMID:40462516
- act22 (hypothetical protein): acts upstream of or within, IEP PMID:21190565 | involved in, IEA
- act16 (hypothetical protein): involved in, IEP PMID:21190565; IEA
- DDB_G0288569 (hypothetical protein): acts upstream of or within, IMP PMID:30061306
- act2 (hypothetical protein): involved in, IEP PMID:21190565; IEA
- aph1 (gamma-secretase subunit Aph-1): acts upstream of or within, IGI with ncstn PMID:20699477; IMP PMID:30806144
- myoE (class I myosin): acts upstream of or within, IMP PMID:16443752
- myoB (class I myosin): acts upstream of or within, IEP PMID:21190565; IMP PMID:8609164 | involved in, IEA
- drkC (DRK subfamily protein kinase): acts upstream of or within, IMP PMID:17664333
- dymA (dynamin like protein): acts upstream of or within, IMP PMID:9880338 | involved in, IBA
- sdhA (complex II, flavoprotein subunit): acts upstream of or within, IMP PMID:35563430
- cshA (citrate synthase): acts upstream of or within, IMP PMID:15225305
- act1 (hypothetical protein): involved in, IEP PMID:21190565; IEA
- act21 (hypothetical protein): involved in, IEP PMID:21190565; IEA
- act5 (hypothetical protein): involved in, IEP PMID:21190565; IEA
- act8 (hypothetical protein): involved in, IEP PMID:21190565; IEA
- pakA (PAKA subfamily protein kinase): acts upstream of or within, IMP PMID:12952073
- rabR (Rab GTPase): acts upstream of or within, HEP PMID:18559084
- DDB_G0291275 (hypothetical protein): acts upstream of or within, IMP PMID:35493081
- arcA (actin related protein 2/3 complex, 41 kDa subunit): acts upstream of or within, IEP PMID:21190565
- tpp1 (peptidase S8 and S53 domain-containing protein): acts upstream of or within, IMP PMID:31100984
- tipD (autophagy protein 16): acts upstream of or within, IMP PMID:25878144
- act12 (hypothetical protein): involved in, IEP PMID:21190565; IEA
- DAip1 (WD40 repeat-containing protein): acts upstream of or within, IMP PMID:10427097
- plc (phosphoinositide-specific phospholipase C): acts upstream of or within, IMP PMID:9950684
- DDB_G0272486 (Arf guanyl-nucleotide exchange factor): acts upstream of or within, IMP PMID:23915312
- rasG (Ras GTPase): acts upstream of or within, IMP PMID:10906762
- act3 (hypothetical protein): acts upstream of or within, IEP PMID:21190565 | involved in, IEA
- arcB (actin related protein 2/3 complex, 34 kDa subunit): acts upstream of or within, IEP PMID:21190565
- corB (WD-40 repeat-containing protein): acts upstream of or within, IMP PMID:20071332
- DDB_G0272999 (polycystin-2-like protein): involved in, IMP PMID:38607049
- abpC (actin binding protein): acts upstream of or within, IMP PMID:8744952; IGI with abpA PMID:8937986
- act13 (hypothetical protein): involved in, IEP PMID:21190565; IEA
- phg1a (TM9 protein A): acts upstream of or within, IMP PMID:10944536; IMP PMID:12857872
- talA (hypothetical protein): acts upstream of or within, IMP PMID:15194808; IMP PMID:9230077
- phg1b (TM9 protein B): acts upstream of or within, IMP PMID:12857872
- sibC (type A von Willebrand factor domain-containing protein): acts upstream of or within, IMP PMID:18676957
- lvsA (BEACH domain-containing protein): acts upstream of or within, IMP PMID:11865029 | involved in, IEA
- abpA (actin binding protein A): acts upstream of or within, IGI with abpC PMID:8937986
- act4 (hypothetical protein): involved in, IEP PMID:21190565; IEA
- comA (actin binding protein): acts upstream of or within, IMP PMID:12477791
- DDB_G0274805 (SH3 domain-containing protein): acts upstream of or within, IEP PMID:21190565
- rabQ (Rab GTPase): acts upstream of or within, HEP PMID:18559084
- act9 (hypothetical protein): involved in, IEP PMID:21190565; IEA
- act24 (hypothetical protein): involved in, ISS; IEA
- atg12 (autophagy protein 12): acts upstream of or within, IMP PMID:30669443
- shkA (SH2 domain-containing protein): acts upstream of or within, IMP PMID:11274054
- act6 (hypothetical protein): involved in, IEP PMID:21190565; IEA
- act7 (hypothetical protein): involved in, IEP PMID:21190565; IEA
- DDB_G0289081 (hypothetical protein): acts upstream of or within, IMP PMID:32675052
- scrA (hypothetical protein): acts upstream of or within, IMP PMID:11683394
- act19 (hypothetical protein): involved in, IEP PMID:21190565; IEA
- atg5 (autophagy protein 5): acts upstream of or within, IMP PMID:32397394
- dymB (dynamin B): acts upstream of or within, IMP PMID:21086149 | involved in, IBA
- act20 (hypothetical protein): involved in, IEP PMID:21190565; IEA
- racG (Rho GTPase): involved in, IDA PMID:16950926
- act10 (hypothetical protein): acts upstream of or within, IEP PMID:21190565 | involved in, IEA
- nsfA (N-ethylmaleimide-sensitive fusion protein): acts upstream of or within, IMP PMID:12183371
- rab7A (Rab GTPase): acts upstream of or within, IMP PMID:9422733
- DDB_G0283827 (WASP-related protein): acts upstream of or within, IMP PMID:32524343
- psenA (peptidase A22 family protein): acts upstream of or within, IGI with psenB PMID:30806144 | involved in, IEA
- ncstn (gamma-secretase subunit): acts upstream of or within, IGI with aph1 PMID:20699477; IMP PMID:30806144
- snfA (AMP-activated protein kinase alpha subunit): acts upstream of or within, IMP PMID:31680241
- grlL (G-protein-coupled receptor family 3 protein 11): involved in, IMP (part of response to lipopolysaccharide; part of response to folic acid) PMID:29799847
- racH (Rho GTPase): acts upstream of or within, IMP PMID:17004322
- act11 (hypothetical protein): involved in, IEP PMID:21190565; IEA
- ppk1 (poly P kinase): acts upstream of or within, IMP PMID:15701689
- atg9 (autophagy protein 9): acts upstream of or within, IMP PMID:20070309
- midA (DUF185 family protein): acts upstream of or within, IMP PMID:16507593
- psenB (peptidase A22 family protein): acts upstream of or within, IMP PMID:20699477; IGI with psenA PMID:30806144 | involved in, IEA
- gefB (Ras guanine nucleotide exchange factor): acts upstream of or within, IMP PMID:11102804
- phg1c (TM9 protein C): acts upstream of or within, TAS PMID:15261655
- gpbA (G protein b): acts upstream of or within, IMP (part of response to lipopolysaccharide) PMID:29799847
- nramp1 (natural resistance-associated macrophage protein): acts upstream of or within, IEP PMID:16445684

Genes annotated directly: involved in, IEA (6):
myoK, lvsB, myoD, act18, act23, fia

Genes annotated directly: involved in, ISS (4):
act28, act26, act29, act27

Further genes annotated to more specific terms (34):
rabM tstD lmpA rab7B forG DDB_G0269934 rabK1 vacA forB rabK2 DDB_G0271730 Dd5P4 vatM cnxA prpf4B rabN2 rabL sibB DDB_G0279183 myoF rabK3 vacB vacC DDB_G0276227 rabN1
sibD pikA pikB crtA DDB_G0294571 vasP lmpC pip5k3 lmpB

GO term: phagocytosis
A vesicle-mediated transport process that results in the engulfment of external particulate material by phagocytes and their delivery to the lysosome. The particles are initially contained within phagocytic vacuoles (phagosomes), which then fuse with primary lysosomes to effect digestion of the particles.
Identifier: GO:0006909
Parent terms: is a endocytosis
Child terms with annotated genes: phagolysosome assembly (19); phagocytosis, recognition (3); phagocytosis, engulfment (23); apoptotic cell clearance (4)
